ZNF30 (zinc finger protein 30)
Homo sapiens, TFLink, small- and large-scale evidence

Targets (1307):
AAR2, AARS2, ABCA4, ABCB10, ABCB9, ABCF2, ABHD11, ABHD12, ABHD16A, ABHD2, ABR, ABRACL, ACLY, ACP1, ACVRL1, ADAMTS6, ADAP2, ADGRF2P, ADGRL1, ADNP, ADPGK, ADRA1A, ADRM1, ADSL, ADSS2,
AFF1, AFMID, AGFG2, AGK, AGPAT3, AHCYL1, AHNAK, AIG1, AK2, AKAP10, AKT2, AKT3, ALDH1A2, ALDOA, ALG10B, ALG14, ALOX12B, ALOXE3, ANAPC16, ANAPC5, ANG, ANGPTL7, ANK2, ANKRD13A, ANKRD40,
ANO8, ANXA2R, AP2S1, AP3S2, AP4B1, APLP1, APOBEC3B, AQR, ARHGAP1, ARHGAP18, ARHGAP32, ARHGEF1, ARID1A, ARID1B, ARID2, ARID5B, ARIH1, ARL8B, ARMH3, ARRDC2, ARVCF, ASCC1, ASCC2, ATAD5, ATF1,
ATG4C, ATG5, ATG7, ATN1, ATOSB, ATP5MC2, ATP5MC3, ATP5MF, ATP5MF-PTCD1, ATPAF1, ATRIP, AURKAIP1, AVPI1, AXDND1, B3GALNT2, B3GALT4, B4GALT3, B4GALT7, BACE1, BACH1, BACH2, BAG2, BAG6, BAK1, BANF1,
BARHL1, BCL2L13, BCL6, BEND3, BEST3, BICD2, BLOC1S1, BLOC1S2, BMS1, BNC2, BNIP1, BORCS7, BORCS7-ASMT, BPHL, BPNT1, BRD2, BRIP1, BSDC1, BTBD1, BTBD19, BTBD7, C11orf65, C12orf43, C12orf76, C17orf75,
C18orf21, C19orf44, C19orf47, C1orf159, C1orf35, C22orf39, C2CD2L, C2CD5, C6orf89, CAAP1, CALM1, CALM2, CALM3, CALR3, CAND2, CANX, CAPNS1, CAPS2, CASP10, CASP7, CASP8, CASTOR3P, CATSPERD, CATSPERG, CBR3,
CCAR2, CCDC137, CCDC159, CCDC174, CCDC192, CCDC33, CCDC59, CCDC63, CCDC69, CCDC77, CCDC88A, CCNC, CCNL1, CCNT1, CCT6B, CCT8, CD2BP2, CD68, CD8A, CDC123, CDC16, CDC25C, CDC42SE1, CDC73, CDH24,
CDK11A, CDK5RAP1, CDK5RAP3, CDX2, CEACAM21, CEBPA, CELF1, CENPW, CEP250, CEP89, CFAP276, CFAP298, CFAP298-TCP10L, CFDP1, CHD2, CHD3, CHD8, CHRNE, CHST8, CIC, CIMIP6, CIRBP, CKAP5, CLCC1, CLIP1,
CLK3, CLMP, CLNS1A, CLPB, CLTCL1, CMC2, CMPK1, CNNM2, CNOT4, CNPY2, COASY, COG2, COMMD2, COPA, COPB2, COPS4, COPS7B, COQ10A, COQ4, COQ5, COQ8B, CORO7, COX16, COX20, COX7A2,
CPEB1, CPNE8, CPXM2, CREB3L4, CREBL2, CRKL, CRYBG2, CSAD, CSDE1, CSK, CSNK1D, CSNK1E, CSNK2A1, CSRNP3, CSTPP1, CTDNEP1, CTNNB1, CTR9, CUEDC2, CUL3, CUL4A, CWC27, CXCL2, CXCR4, CYB5R4,
CYP2E1, CYP2S1, CYP3A5, CYREN, DAAM2, DAGLB, DAND5, DBNL, DCAF8, DCDC2B, DCLK1, DCLRE1B, DCP1A, DCP1B, DCPH1, DDX18, DDX19A, DDX39B, DDX55, DDX56, DENND2B, DENND2C, DENND4A, DEPP1, DESI2,
DFFA, DHPS, DHRS13, DHX16, DHX37, DHX8, DISC1, DISP1, DLEU1, DLL3, DMAP1, DMGDH, DMKN, DNAH2, DNAJA3, DNAJB12, DNAJC11, DNAJC25, DNAJC25-GNG10, DNAJC6, DNLZ, DNM1L, DNMT1, DOC2A, DOHH,
DONSON, DPAGT1, DPH1, DPP9, DR1, DRC3, DRC8, DSP, DSTYK, DTWD1, DUS1L, DUSP14, DUSP6, DYM, DYNLT4, DZIP1L, E2F6, ECH1, ECI1, EFCAB7, EGLN2, EIF1AD, EIF2AK3, EIF2B3, EIF2D,
EIF3A, EIF3F, EIF3G, EIF3K, EIF4E2, ELAPOR1, ELF1, ELF2, ELK4, ELMO1, ELP2, ELP5, EME2, EMG1, EML2, EMX2, ENC1, ENPP3, ENTPD6, EPHA2, EPRS1, EPS8, ERCC4, ERLIN1, ETFBKMT,
ETNK1, EWSR1, EXD3, EXO1, EXOC2, EXOC3L1, EXOC8, EXOSC3, EZH1, FAAP100, FAAP20, FAAP24, FAM117A, FAM117B, FAM133B, FAM174B, FAM227B, FAM228B, FAM229B, FAM53C, FAN1, FANCD2, FANCI, FANCL, FASTKD5,
FAXDC2, FBF1, FBRSL1, FBXO17, FBXO27, FEM1A, FEM1C, FGF9, FHL1, FIS1, FLOT1, FMC1, FN3KRP, FNDC11, FNDC3B, FOSL2, FOXA1, FOXJ3, FOXP2, FRA10AC1, FRAS1, FSAF1, FTCD, FZD1, G6PC3,
GABPB2, GADD45A, GAP43, GARRE1, GBA1, GDF15, GDF5, GEMIN7, GET1, GFER, GFM1, GFM2, GIN1, GINS1, GINS3, GINS4, GJC1, GLI1, GNAL, GNB2, GNG4, GNLY, GNPAT, GOLGA3, GORASP2,
GPATCH3, GPATCH4, GPBP1L1, GPI, GPR158, GPR21, GPX1, GRB2, GRPEL2, GSPT1, GSTCD, GTF2H4, GTF3C3, GTF3C5, GTPBP2, GTPBP3, GUCD1, GYS1, H1-0, H2AC12, H3-3A, H4C1, HAUS5, HBS1L, HDAC5,
HELZ, HEMK2, HEXA, HEXIM2, HIF1AN, HINT3, HIRA, HIVEP1, HJV, HLA-DMA, HLA-DPB1, HMGB1, HMGN4, HMGXB3, HNRNPA1, HNRNPD, HNRNPU, HP1BP3, HPGD, HRCT1, HSD17B6, HSF2BP, HSPA4, HSPB6, HSPD1,
HSPE1, HSPE1-MOB4, HTR5A, HYCC2, ICA1, ICE1, IDI1, IFI6, IFNAR1, IFT46, IFT56, IFT80, IFTAP, IGDCC4, IGF1R, IGFLR1, IL17RC, IL2RB, IL5, ILF2, INKA2, INO80, INO80B, INO80B-WBP1, INO80C,
INTS12, INTS14, INTS2, INTS5, INTS8, IPO4, IQGAP2, IRGQ, ISCA1, ISG20, ISL2, ISLR2, ISOC1, ISYNA1, ITGA7, ITGA9, ITGB3BP, ITPRIP, JADE2, JAKMIP2, JMJD1C, JMJD4, JMY, JRK, JTB,
KANSL1, KANSL3, KANTR, KAT6A, KAT7, KAZN, KBTBD4, KBTBD7, KCNJ4, KCNJ5-AS1, KCTD10, KCTD5, KDELR1, KDM1A, KDM3B, KDM5A, KDM5C, KDSR, KHDC1, KIAA1671, KIAA2013, KICS2, KIF6, KLHL12, KLHL27,
KLRK1, KMT2B, KNTC1, KPTN, KRABD2, KRABD3, KRR1, KRT75, KRTAP10-8, KRTAP5-5, KSR2, LAMP1, LAMTOR2, LARS1, LASP1, LBHD1, LDLR, LEMD2, LEO1, LGALS3BP, LGALS8, LHFPL5, LIMD1, LIN37, LIN54,
LIPH, LMAN2, LMNA, LNPEP, LONP1, LONP2, LPAR1, LRP1B, LRP3, LRRC37A3, LRRC49, LRRTM3, LSG1, LUC7L, LUC7L2, LUZP1, LY6K, LYN, LYPD5, LYPLA2, LZIC, LZTS2, MAD2L1, MAF1, MAN1C1,
MAN2C1, MAP2K5, MAP3K21, MAP3K9, MAP4K1, MAPK1IP1L, MAPK3, MAPK4, MARCHF8, MARK4, MARS1, MAST2, MATR3, MAZ, MBD6, MBLAC2, MBTPS2, MC1R, MCAT, MCFD2, MCM3, MCM3AP, MDC1, MDM2, MDP1,
MED12L, MED18, MED23, MEGF8, MEPCE, METTL15, METTL17, METTL25, METTL9, MIA, MIA-RAB4B, MICALL1, MIGA1, MITD1, MLEC, MLLT6, MNAT1, MNS1, MPG, MPLKIP, MROH2A, MROH8, MRPL1, MRPL16, MRPL24,
MRPL30, MRPL39, MRPL40, MRPL42, MRPL44, MRPS15, MRPS16, MRPS2, MRPS31, MRPS33, MRPS34, MT-CO1, MT-ND4, MT-ND4L, MT1X, MTERF4, MTF2, MTFR2, MTIF2, MTMR12, MTOR, MTR, MTUS1, MUC1, MYCBP2,
MYH9, MYO19, MYOF, MYPN, NAB2, NABP2, NADK2, NAT1, NBDY, NBPF1, NCBP3, NCEH1, NCOA7, NCSTN, NDC1, NDUFA13, NDUFAB1, NDUFAF1, NDUFB3, NDUFB7, NDUFC2, NDUFC2-KCTD14, NDUFS3, NDUFS7, NDUFV3,
NEK2, NEK7, NEK8, NEMP1, NES, NEU1, NFE2L2, NFKB2, NFX1, NFYC, NHSL1, NIF3L1, NKAP, NLRX1, NME1, NME2, NMNAT1, NOL12, NOL7, NOL9, NOLC1, NOP16, NOP58, NOXA1, NOXO1,
NPHS1, NPLOC4, NRM, NSA2, NSFL1C, NSG2, NSL1, NSRP1, NUDT13, NUDT15, NUDT18, NUDT5, NUF2, NUP107, NUP133, NUP54, OBSCN-AS1, ODAD4, OGFOD2, OGT, ORC3, OSBPL7, OSGEPL1, OXLD1, PABPC1,
PAFAH2, PAM16, PAXBP1, PBK, PCBD2, PCBP2, PCBP3, PCCA, PCID2, PCLAF, PCM1, PCOLCE2, PDCD6IP, PDCD7, PDE6D, PDXDC1, PDXK, PDZD7, PEMT, PEX13, PFKL, PHB1, PHB2, PHF12, PHGDH,
PHLDA3, PHRF1, PHYH, PIERCE1, PIGL, PIGW, PIK3IP1, PIM1, PIN4, PKMYT1, PKNOX1, PLAU, PLAUR, PLEKHG2, PLEKHG5, PLEKHM3, PLPP6, PLXDC2, POFUT3, POLA1, POLE, POLI, POLR1H, POLR2I, POLR3B,
POLR3C, POLR3G, POLR3K, PPCDC, PPIL3, PPIP5K2, PPM1D, PPP1R37, PPP1R8, PPP2CB, PPP5D1P, PPP6R1, PRDX3, PRIM1, PRKAB2, PRKACA, PRKCE, PRKCH, PROSER3, PRPF39, PRR16, PSCA, PSMB3, PSMC1, PSMC2,
PSMC4, PSMD3, PSMD8, PSMF1, PTCD1, PTGES3, PTPA, PTPRF, PUS10, PXMP2, PYCR2, QRICH1, QTGAL, R3HCC1, RAB11A, RAB2B, RAB37, RABEP2, RABGAP1, RABGAP1L, RAD50, RAD9B, RAF1, RAI14, RANBP2,
RARS1, RARS2, RBBP5, RBL1, RBM28, RBM39, RBM4B, RBPJ, RBSN, RCAN1, RCOR3, RERE, RESF1, REXO4, RFC1, RFFL, RGL2, RGS5, RHBDD3, RHBDF1, RHOJ, RHOQ, RHOT2, RINT1, RMDN1,
RMND1, RNASE4, RNASEL, RNF115, RNF185, RNF207, RNF43, RO60, RPA2, RPL11, RPL23, RPL27, RPL37, RPL38, RPL6, RPL7L1, RPN2, RPS13, RPS15, RPS17, RPS19, RPS4X, RPS6, RPS6KA1, RPS7,
RPTOR, RRAS, RRM1, RRP1, RRP12, RRP15, RRP1B, RSRC1, RSRC2, RTL8B, RUFY1, RUVBL1, RWDD1, S100A2, S1PR2, SAC3D1, SAMD4B, SASS6, SBK1, SBNO1, SCAF11, SCAMP2, SCAMP3, SCG3, SCGN,
SCP2, SDHAF1, SDHAF3, SEC13, SEC16B, SEC22B, SELENOH, SEM1, SENP2, SENP5, SERP1, SERTAD3, SETD5, SETDB2, SF3A3, SF3B6, SFSWAP, SFT2D1, SH2B1, SH3BP1, SH3BP2, SH3PXD2B, SH3YL1, SHARPIN, SHB,
SIL1, SIRT2, SLC12A5, SLC12A9, SLC19A2, SLC1A3, SLC22A4, SLC24A1, SLC25A16, SLC25A21, SLC25A23, SLC29A2, SLC2A4, SLC33A1, SLC35B4, SLC39A2, SLC39A3, SLC39A6, SLC41A2, SLC44A1, SLC61A1, SLC6A12, SLC6A6, SLC7A11, SLX9,
SMAD6, SMAD7, SMAD9, SMARCD2, SMC4, SMC5, SMG5, SMG7, SMG8, SMIM10L1, SMIM12, SMIM8, SMUG1, SNAP47, SNAPC5, SNF8, SNRNP25, SNRNP35, SNRPB, SNRPD3, SNRPE, SNUPN, SNW1, SNX1, SNX3,
SOD2, SPAG7, SPAG9, SPEF1, SPEF2, SPINK9, SPRED1, SPRED2, SPRTN, SPRY1, SPRYD4, SPRYD7, SPTBN4, SRA1, SREBF1, SREK1IP1, SRMS, SRP68, SRRM3, SRRM5, SRRT, SRSF10, SRSF4, SRSF5, SSBP1,
SSBP2, SSTR5, ST13, ST3GAL5, ST6GALNAC2, ST6GALNAC6, ST7, STAT1, STAT2, STAT3, STAT6, STING1, STK38L, STK40, STMP1, STUM, STX16, STX16-NPEPL1, STX18, SUGCT, SUGT1, SULT2B1, SUPT5H, SURF6, SVIL,
SVOP, SYAP1, SYBU, SYCP2L, SYNE2, SYT14, SYT8, TACO1, TAF6, TAOK1, TARS2, TAS1R1, TATDN2, TATDN3, TBC1D13, TBC1D19, TBCB, TBCD, TBX18, TBX6, TCF12, TCF3, TCHP, TDRD7, TEFM,
TEX38, TFEB, TGFBI, THADA, THAP1, THAP10, THOC1, THOC5, THRAP3, TIAL1, TIGD1, TIGD6, TIMM29, TIMM44, TIMM50, TIPRL, TK1, TLCD1, TLCD3B, TLCD4, TLE6, TLK2, TLL2, TLX1, TM2D1,
TM9SF4, TMBIM6, TMCC2, TMCO1, TMED2, TMEM101, TMEM134, TMEM167B, TMEM222, TMEM242, TMEM248, TMEM259, TMEM267, TMEM41A, TMEM69, TMEM79, TMPO, TNFSF9, TNPO2, TNPO3, TOB2, TOLLIP, TOM1L2, TOMM20, TOMM22,
TOP3B, TOR1AIP1, TOX2, TOX4, TP53, TPBGL, TPST1, TRAF4, TRAJ31, TRAJ7, TRAK1, TRAPPC8, TRAPPC9, TRAV5, TRDMT1, TREX1, TRIB1, TRIM29, TRIM41, TRIM52, TRIP4, TRMT13, TRMU, TRUB1, TRUB2,
TSC22D4, TSEN15, TSFM, TSLIG3B, TSPAN12, TSSK6, TTC23L, TTC33, TTC4, TTC7A, TUBE1, TUBGCP6, TUT1, TVP23B, TXNDC15, TXNRD1, UBA2, UBAP2, UBASH3B, UBB, UBC, UBE2I, UBE2T, UBE2Z, UBE3B,
UBE3D, UBOX5, UBP1, UBQLN4, UBTF, UCHL5, UGGT1, UIMC1, UNC5B, UQCC3, UQCC6, USP30, USP40, USP53, USP54, USPL1, UTP14A, UTP3, VARS2, VDAC2, VIRMA, VPS13B, VPS25, VPS29, VPS36,
VPS39, VPS51, VPS72, VTA1, VWA7, WARS1, WDR11, WDR24, WDR25, WDR26, WDR36, WDR37, WDR4, WDR62, WDR70, WNT3, WNT9B, WRAP53, WSCD1, WTAP, XPNPEP3, XTBD1, YBEY, YIPF2, YJU2,
YKT6, YTHDF2, ZBTB18, ZBTB35, ZBTB40, ZBTB41, ZC3H7B, ZC3HC1, ZCCHC4, ZCWPW1, ZDHHC8, ZFAND6, ZFP14, ZFP30, ZFP37, ZFP41, ZFYVE9, ZMIZ1, ZMYM4, ZNF10, ZNF133, ZNF155, ZNF165, ZNF181, ZNF205,
ZNF212, ZNF221, ZNF224, ZNF233, ZNF26, ZNF260, ZNF268, ZNF280B, ZNF280D, ZNF282, ZNF284, ZNF286A, ZNF30, ZNF335, ZNF35, ZNF350, ZNF354A, ZNF382, ZNF391, ZNF398, ZNF404, ZNF408, ZNF410, ZNF420, ZNF425,
ZNF45, ZNF461, ZNF490, ZNF540, ZNF546, ZNF557, ZNF566, ZNF568, ZNF569, ZNF570, ZNF573, ZNF576, ZNF609, ZNF641, ZNF674, ZNF689, ZNF74, ZNF740, ZNF791, ZNF793, ZNF808, ZNF829, ZNF850, ZNF862, ZNFX1,
ZNHIT3, ZSCAN12, ZSCAN23, ZSCAN25, ZSCAN26, ZSCAN9, ZZZ3
